Organism: Homo sapiens
Source: GenCC gene-disease validity submissions

Genes (1):
- KHK (ketohexokinase): supportive (autosomal recessive, Orphanet) PMID:7833921 PMID:19237742; moderate (autosomal recessive, PanelApp Australia) PMID:7833921 PMID:27604308

Disease: essential fructosuria
Identifier: MONDO:0009252
